Organism: Macaca mulatta
Source: Gene Ontology annotations
Aspect: cellular component
Evidence codes: IBA biological aspect of ancestor; IEA electronic annotation

Genes annotated directly (2):
- CYLC1 (cylicin 1): is active in, IBA | located in, IEA
- DLD (dihydrolipoamide dehydrogenase): located in, IEA

GO term: acrosomal matrix
A structural framework, or 'dense core' at the interior of an acrosome. May regulate the distribution of hydrolases within the acrosome and their release during the acrosome reaction.
Identifier: GO:0043159
Parent terms: is a cellular anatomical structure; part of acrosomal vesicle; part of vacuole
